increased left ventricle systolic pressure
Mus musculus (genes given as human orthologs), Harmonizome dataset MPO Gene-Phenotype Associations

increase in the pressure in the left ventricle as the heart contracts and pumps blood into the arteries (Mammalian Phenotype Ontology, MP_0003820)

Link: http://www.informatics.jax.org/searches/Phat.cgi?id=MP:0003820
Set type: phenotype
Association: gene-phenotype associations from phenotyping studies of knockout mice
Measurement: association by various assays depending on phenotype

Genes (7):
- EGFR (epidermal growth factor receptor)
- FSTL3 (follistatin like 3)
- NOS3 (nitric oxide synthase 3)
- RAF1 (Raf-1 proto-oncogene, serine/threonine kinase)
- SLC8A1 (solute carrier family 8 member A1)
- TTN (titin)
- WRN (WRN RecQ like helicase)
